Organism: Drosophila melanogaster
Source: Alliance of Genome Resources curated wild-type expression

Genes expressed here (1):
- ap (apterous): (embryonic stage, in situ reporter) PMID:1524829

Structure: muscle cell of abdominal 2 lateral transverse muscle 4
Any muscle cell (FBbt:00005074) that is part of some abdominal 2 lateral transverse muscle 4 (FBbt:00058540).
Identifier: FBbt:00000724
Synonyms: A2 LT4 cell
Parent terms: is a muscle cell of A1-7 lateral transverse muscle 4; is a abdominal 2 lateral transverse muscle cell; part of abdominal 2 lateral transverse muscle 4
